# viral exocytosis

Organism: Homo sapiens
Source: Gene Ontology annotations
Aspect: biological process
Evidence codes: IEA electronic annotation; IMP mutant phenotype

The exit of a fully formed virion particles from the host cell by exocytosis via a host vesicle.

Genes annotated directly (1):
- ARL8B (ARF like GTPase 8B): involved in, IMP in interaction with taxon 2697049 PMID:33157038; IEA

Identifier: GO:0046754
Synonyms: viral egress by exocytosis
Parent terms: is a non-lytic viral release
